Organism: Homo sapiens
Source: TFLink, small- and large-scale evidence (part 1 of 2)

Targets (5379):
MTREX, RFX8, FAM76A, FGD1, NOTCH3, EIF2D, NLGN1, ANKRD13C-DT, ZBTB8B, DHRS13, TMIGD2, ITGA7, TESPA1, WDR27, AHCY, TSEN2, CERCAM, RPP40, FCMR, MRPS16, ZBTB10, N4BP2L1, ZMYND11, CLIC5, GTPBP6,
DNAJC27, GPATCH3, PRR14, ZNF141, CCDC148, ZNF706, APC, STAT2, TMEM169, CENPX, ABCB6, XCR1, KLHL5, LGALS8, CCL4L1, USP7, TP53BP2, EEF1AKMT3, LDHD, RCOR3, VPS26C, ZEB2, KLHL8, DCAF7, BATF,
CPXM1, ZBTB7C, SLAMF8, PDHA1, CEACAM16, PITPNM1, USP54, LMTK1, PLA2G4C, SIRT3, DENND4B, SCAF1, ANKRD12, CACTIN, SCIN, EIF4G1, MTSS1, MAPK11, SERTM1, PINX1, SLC38A9, TASL, RUNX3, TUBA1B, RUSC1,
MNAT1, COMMD10, IRF1, TLE6, MAGEC2, ENTREP2, ERBB3, ZNF276, TFIP11, BTF3, LDLRAP1, SETMAR, SLC2A6, WDR83, HPS5, NFE2L2, UBN2, CAND1, CD247, TRAJ48, PIEZO1, ZCCHC2, RPL7, DISP3, SULF2,
CORO1A, ANKRD13A, SLC30A7, NOSIP, EPS8, GLMP, PNPO, LAMTOR5, C6orf58, KIAA0513, TG, MYO18B, PCYT1A, LTBP4, TMC6, BRPF3, SPTBN5, HAUS7, GAS2L3, TUBD1, NDUFB9, MANBAL, NKAPD1, PRKAR2B, PPM1J,
AAMDC, SMAP2, CLN3, MAD2L1BP, MRPS23, ZNF669, EVX1, AGR2, APOL1, CNN2, GAPVD1, ATP7B, DPH1, KCTD16, COX8A, ARHGAP12, YAF2, SRF, LLGL2, S100A11, INPP4A, FANCM, CD53, AMOT, NECAP1,
RHOA, DDX42, SERPINB9, STX4, IL7R, TMEM266, ITGA6, EBAG9, TRAPPC4, G3BP1, CFAP298, CNOT12, ELMOD3, CENPA, S100A4, KPTN, SDCCAG8, DMBT1, EXOSC4, MTRFR, INTS10, OAS2, RGL4, BLTP1, LAMTOR4,
SLX4IP, DLST, CMC1, CCDC152, PLEKHA7, PCBP3, FKBP3, CROCC2, KCNK15, ADAM9, ZNF41, WDFY3, LRCH3, ABLIM1, CLDN22, TUBGCP5, ZNF200, NUP54, FPR1, NFKB1, VAC14, ADAM29, COX14, BRIX1, PRDM8,
DGKD, CEBPZOS, SACK1B, WNT1, PAAF1, SERPINI1, GM2A, TMEM256, SMARCA5, C18orf54, TGIF1, IER3IP1, HAUS6, PRKACB, MTARC2, CD22, SEPTIN2, ANAPC2, TRIM29, HNRNPR, UBQLN2, KIFBP, SYNE2, CCNT2, WDFY2,
ATP5F1B, FOS, ORC2, TBCC, OPCML, SRP68, DHX38, IRAG2, PYHIN1, GSE1, HTR3A, BCL11A, MADCAM1, DPCD, MPRIP, CHTOP, MYNN, RFX2, MET, PIK3R1, CLASP1, EIF4A3, LARS1, ACYP1, CD58,
FTSJ1, TRIM41, SLC11A2, PGAP2, ALDH2, TRPV5, CH25H, SPG7, UBP1, KATNBL1, H2AX, RAB21, ALAD, RBM15, PARP6, FHAD1, APLP2, ODF2L, FST, AARSD1, CUX1, ZNF707, PRAF2, SLC35B2, SEPTIN5,
SNX24, ABR, TMEM187, P2RY6, PHF19, KAZALD1, COL10A1, AHCYL1, GMFG, FHIT, CYB5A, LNP1, BRCA2, EHF, SSH2, WDR48, GSDME, ERGIC1, RPS26, BLZF1, CHEK2, HDAC4, SF1, RFESD, DBN1,
ZAR1L, INTS3, ERN1, RUFY1, DSE, ANKRD13B, RPS6KL1, H2BC3, AFF1, PPP2R3C, STEAP1B, FAT1, ZNF546, CPSF3, SCPEP1, SUSD4, FBXL6, CCDC85C, PSME3, MORN4, CNNM2, AMPH, COG7, METRNL, EMC9,
SNAPIN, DDX43, RPS15A, CSNK1D, TAF7, NSD3, THAP8, LARS2, METTL25B, HEXD, CENPI, DTX3L, SMPD1, DNAH3, RAD1, RSF1, WDR83OS, PIGV, MED22, RSRP1, ATP4A, OTUD5, ZNRF3, EIF4EBP2, PARP12,
ELF1, PRMT2IP, THEM6, BYSL, CHRNA6, SH3KBP1, VPS18, RASSF8, C19orf12, ELP5, EPN3, NFATC4, ADM5, DNAJB11, RPAP2, ATG5, TCF7, MFSD1, ACOXL, DCUN1D3, CPLANE1, FRMD4B, ERGIC2, ZNF302, UTP6,
HDAC9, TIMM13, OR51B6, EIF3I, TSPAN3, DGKE, FZR1, SEPTIN11, CDCA4, CLCN2, IL16, MYD88, PRMT1, NEURL4, PIK3C2A, PRDM1, KLF10, TBC1D5, SAV1, GTF2IRD2B, SLC52A3, MEF2A, ATF7, TBX21, KCNIP4,
GNAQ, RNF170, TAF2, SLC66A2, PITX3, PTBP3, UGT8, DENND4A, CCDC77, PLCXD2, TPD52L2, ISG20L2, SRSF7, CCNF, KCNH4, POU2AF2, NME1, VIPAS39, RSRC2, MCL1, MYO15B, PKM, HELQ, TLR1, PCK1,
F11R, CFAP298-TCP10L, ZNF140, CHPF, POLR1D, ABCA1, CPEB2, PEX16, JPT1, MAP4K4, FBXW2, RASSF2, TCF12, FAM24B, ARHGEF3, DNASE1L2, CCL15-CCL14, SLC25A51, MSI2, TNFSF12, MPC2, RNF166, HSPA4, ZNF45, IL18RAP,
TBC1D1, INSR, ZNF462, RNF207, GLDC, GNA13, DDX59, CLPTM1L, KCNA2, ZNF551, ZBTB49, OTOP2, ARPP19, PASK, IQCE, CAPRIN2, RPS27A, SLC1A4, MR1, ITK, METAP2, GIMAP5, RPL23, CBLL1, RREB1,
IDH1, MTMR10, PNKD, MON2, HMGN4, PITPNB, POLD4, RNF139, KDM2A, ITGA5, APOL3, ANKRD37, GAD1, HNRNPA2B1, TOR4A, LZTS3, PIGT, TOMM6, GLB1L3, WDR36, WSCD1, AURKB, SNRPG, CSRNP2, TANK,
FAAH2, POLE, CCSER2, TTC39B, MOV10L1, WDR93, PRKAA1, ROR1, FBXO34, FAM81A, ARL5A, UAP1L1, RBMX, PRPSAP1, TOGARAM1, KRTAP12-4, NCK2, SLC45A4, MCRIP2, ORC4, DDX50, PGK1, CXCL6, DPY19L4, NUP210L,
CD4, IFNGR1, PGM2L1, CDC23, ZBTB11, ZC3H12A, KIF6, CCDC12, PFKFB4, PXDN, IL25, WDR11, HNRNPK, ACTN4, LDHA, ZBED6, GNB1L, MFHAS1, ZNF215, SELENOH, TEKT1, RFX5, ARHGAP25, NFS1, TLN1,
YAP1, MORF4L1, TICAM2, RUNX1, BCL2L13, ZC3H7A, MIF, RPE, SKAP2, AGO2, BRD8, LIMK2, ALDH4A1, C11orf96, OSBPL1A, LAG3, ALG3, MOB1A, NCBP2, FMO4, PLEKHB1, F8, PARP16, EPRS1, SNX8,
PVR, SHARPIN, ZNF12, AP3S2, SLC16A3, CCDC34, ZNF780A, NUP35, ANKRD17, SIPA1L1, TMA16, CTNNBIP1, PRH1, PPP6R1, PC, HNRNPF, HDAC7, CEP135, C5orf47, GNGT2, DNAI4, CLTCL1, DNAL1, CEBPZ, ITGA3,
CDCA2, INPP1, BMP2K, LYST, SLU7, CCDC121, ABCG4, STK11IP, APPL1, TRMT10A, CREBRF, SRA1, STON1, DNAH7, SMG6, CBX8, RSU1, DMKN, ZNF587B, PGBD3, RNF145, SMAD3, TRAF1, STPG4, DUSP10,
ESS2, COQ8A, ZNF440, BEND5, CLEC12A, JUNB, PPFIBP2, MT-CO1, ETNPPL, MDM2, LAYN, RAB27A, MASTL, NUDT22, C1orf174, HAS3, COG4, MPPE1, ZNF384, LUC7L2, MAPK8IP1, DISC1, COPS3, ZC3H10, CSF1,
FAM217B, ICE1, IGFBP1, ZNF77, FBXO27, UTP3, CDH24, INPP4B, ACTB, CIDEB, NANOS3, EPS8L1, DENND11, DNAH2, TSR1, YTHDC2, FAM111A, ZNF764, FBXL7, SPECC1, SLC2A14, TRAPPC8, TMEM125, USP34, NSRP1,
OLA1, ALDOA, GRAMD2B, WEE1, PSMD3, NUCB2, DTWD1, NDUFA13, ZSCAN20, ESCO1, CYP2F1, KCNJ8, RAB33B, LRRIQ3, CES2, TMEM63A, IFT38, ZBTB45, NUDCD3, ZNF584, RB1, KDM4D, NUF2, NUP214, MEI1,
SLIRP, ITGA4, SAP18, CISH, JOSD2, MCEE, PPFIA3, HMGN1, IRAK1, TMEFF2, CHST11, NHSL3, ZFAND4, GLG1, RASGRP1, PTDSS2, IDI1, RPUSD3, PA2G4, NUDT16, ZBED5, TNFRSF14, FSCN1, NUBP2, MTCL3,
MRPS17, UNKL, PRR5, SPATA1, SCML4, SIAH1, RTL10, SLFN12L, RFFL, BANK1, HERC5, CDS1, MAGEE2, SEMA4A, BIRC2, ARID5B, B9D2, WDR46, HDAC11, MAP3K7, HIKESHI, EEF1D, CTIF, BLOC1S3, CGN,
TMEM106C, FAM193B, CLMN, ZDHHC5, COMMD6, ZNF438, HMHB1, LRFN2, PABPC1, DAAM1, UGDH, CD300LD, CRB3, SLC35A4, DYRK1B, SF3B3, ARHGAP8, TSPOAP1, GBF1, TPD52L1, CYB5D2, CXCR2, CCDC71L, ARMC8, CMPK2,
MAP3K8, HTR5A, ATP5ME, PPP5C, GFUS, HERC1, KIF1A, AOC1, CEP128, MGAT5, PHLDB1, FLVCR1, PDE9A, RIN2, NHEJ1, GON4L, SLC17A3, BOLA1, LINC03040, PGAP1, BCL3, GTPBP4, GATD1, RFX6, LY9,
TIGD6, SUN2, TMPRSS4, IL6ST, CTSC, PPT2, CIAPIN1, EIF3A, CCND3, BLOC1S5-TXNDC5, NFIA, PEX26, VEZT, GCDH, PCCA, NFX1, PSMD1, CDC37L1, SNW1, TBC1D22A, DHRS7B, TRABD2A, TTC32, UPF3B, KMT2D,
INTS4, PHRF1, VPS33B, UBAP2L, AMPD2, HPD, RRAS, RABL3, ZNF689, ABHD8, LCA5, LY75, MAP2K2, TM9SF1, CNOT9, CD5, HSPE1-MOB4, PRC1, RPL6, TRBV13, DAB2, BBX, NR2C2, EIF2B5, DOK3,
TAS2R14, KCNMB2, RTF1, CTNNB1, DTD2, SAXO1, NOL10, PGAP4, CLK3, METTL1, SLC35F6, CLSTN3, NDUFA3, DUSP23, ACADVL, SIN3A, SYF2, NKD1, TMEM126B, PCGF6, USP32, NIBAN2, RANBP1, CCNG1, PCMT1,
GOLGB1, PSMA1, TMEM255B, ZNF226, TMEM216, SH3BGRL3, XPO1, CDR2, MIF4GD, TMEM198, MTA2, CD164, CASP7, VTN, SARAF, B3GAT3, ATP11C, RORA, FBXL19, SNRPE, ANKHD1-EIF4EBP3, TIMM50, TRAV26-1, PLGRKT, TMEM238L,
KLF11, KLRC1, RRAGB, ANKRD11, DNM1, MKNK2, NIPSNAP3A, ADAMTS10, E2F8, LSM7, RETREG3, SIK2, IFRD1, KDM5A, SEC31A, HAPSTR1, RNF126, GTF3C1, NACC2, TRAPPC13, NF2, ALKBH1, ZNRF2, XYLT2, COLGALT1,
THRAP3, KAT6A, MPZL1, SEC22C, PLTP, EFEMP2, MRRF, GNG2, DHX37, EPM2AIP1, TMEM14A, PDS5B, KRAS, BCLAF1, POP7, NEK8, CHMP3, EEF1AKMT4, IQUB, FBF1, SPCS2, EHD1, SRD5A3, DHX58, SATL1,
ARRDC4, MAGI3, TAX1BP1, TRIM33, C14orf119, STMN2, ZNF112, VKORC1, RALBP1, MAP2K3, ATP13A1, MINK1, HIPK1, ARHGAP17, SKIC3, PRKDC, DUSP13B, SLC34A1, LPCAT3, MAST4, ATP5PD, CFDP1, MTHFR, ASF1A, HDIP1,
AAGAB, ZXDC, TBC1D7, PTTG1, PLEKHO1, VIM, NDUFAF5, TBXAS1, CLEC19A, PSMA4, SLC52A2, OGA, ZNHIT1, WDTC1, ARHGAP42, PANX1, TRIM11, CFL1, GPBP1, CIP2A, KDM5D, CLP1, RSAD2, RSL1D1, PDE4B,
TIAL1, GPR18, CSMD1, CCNO, PSMB2, ZNF699, CPT2, LRRC8B, PPP3CA, TJP1, NIFK, HELZ, RFC4, NUP210, TMX3, DHX15, SLC27A5, FYRD1, UBASH3A, MPHOSPH9, HEATR3, PIGM, ABCE1, PTPN22, RPS6KC1,
HSD3B7, TFE3, DCTN4, RPS18, ZNF48, TPM4, PDE4A, PKN2, DIS3L2, LRPAP1, MUC1, TMEM154, NEO1, PAIP2, UBC, ENSA, PAXBP1, H2AC4, OARD1, MT-CYB, DOCK10, TMEM156, MIOS, SEMA5A, MT2A,
YARS1, FGD6, FNDC3A, POLR1B, WDCP, RAB40C, BST2, GPN1, PAPSS1, COX7A2, MOAP1, IFT172, RNF103, OGT, RIOK3, DUS2, FAAP100, MED10, MAN1B1, MTCH2, ZNF671, MAPKAP1, OST4, PRIMPOL, CHD8,
RIGI, AIMP1, FARP2, LCN2, BORCS7, KLHL6, AIM2, MAK, PLEKHG3, CLU, NBEA, DEPP1, RMDN1, DIRAS1, OSR2, FOXP1, ITGB1BP1, SMAD2, RCBTB2, KIAA2013, CAPS2, TIPIN, CDCA5, RBCK1, MYO18A,
HPF1, GNAI1, RTBDN, SPTBN4, GINS4, RABGGTA, RPS6KB2, CHRNA3, RTN1, APOBR, MAN1A1, NEXMIF, CRKL, JUP, NME7, CNP, CSGALNACT1, LBHD1, UBE2D3, C20orf204, NTAN1, PAN3, CCT5, MPP7, RNF220,
NEIL2, ZNF217, NFXL1, SMARCC1, ARRDC2, IPO8, CCDC91, ZNF541, MRPL46, GLRX, CELF5, TK2, EP400, SON, ACAP3, ARL6IP5, RFC2, PRADC1, ITGB8, CCNB1IP1, IL10RB, SASH1, WDR45, TJP2, MRTFB,
SMAD7, GPRASP1, RPS21, PHETA1, SFTPC, CLASRP, LPCAT4, ATXN7L2, ZBTB35, PIM1, GRIP1, SEC23B, IL23R, OLIG3, RABGGTB, CYB561A3, ARFGEF2, SMPD2, TTC17, METTL25, TRAF3IP3, TUBB4B, WARS2, ITPRID1, SELENOK,
MVP, TSKU, CYP3A5, CD6, APLF, CNGA4, SOX7, TRPM7, LRP5, ATP5PO, WDR87, ZNF528, RPP25L, RELB, GLE1, AP3M2, KNTC1, NAMPT, SGK2, NFKBIA, ZNF608, PAFAH1B3, ZFYVE9, SF3A3, PITPNM2,
ERCC6, ZNF79, TARS2, CCR6, ENKUR, MAML3, SYNJ2, BCOR, SDCBP, RECQL, RPL29, SLC7A6, STX16-NPEPL1, MT-ND3, ZBTB1, HAGH, RPS19, GXYLT1, ANXA2R, ZNF107, OSM, RNPC3, IL12RB2, ZNF582, ZNF24,
ATAD2, DNAH6, RPL23A, RAD50, FBXO46, HMGB2, MZB1, C6orf62, SDHAF2, UGCG, ADAM15, EMP1, PPP1R8, TTLL4, TRAPPC6A, ETFRF1, TLCD1, SMU1, TRAPPC14, RCC1, NUMA1, RABIF, SELENOW, UBR4, BLOC1S4,
ANKRD13C, UBE2M, CSNK1G3, NECTIN1, KANSL2, ABCA7, SLC22A8, AP2M1, SLC8A1, PRICKLE3, TEF, MXI1, MAPK1, IL1R1, PMPCA, VPS39, LINC03041, IMPDH1, SYNJ2BP-COX16, ASCC1, ZNF230, ATP13A2, NABP2, ST18, ZDHHC3,
TESC, ZNF709, NELFE, SP100, PDSS1, QTMAN, DZIP1L, SERTAD2, TNIK, FOLH1, FAM81B, SP3, F12, NFE2L1, ST14, SVIP, HMBOX1, BCKDHA, SNRPD3, TXNDC11, ATF2, BZW1, AHCYL2, DIMT1, ERCC1,
MYOM1, ATP2C1, TYW3, NDUFA6, IFI16, TTC21B, ARHGDIA, OPN3, TNFSF10, TNFAIP3, CASK, HPS3, ZNF260, ANXA6, SNRNP27, PHTF1, SLC25A46, CEP44, HDHD2, C1orf74, WDR82, IRF3, ELP3, AP1B1, PFAS,
INCA1, ARHGDIB, ATP5MJ, TCIM, SMIM26, HSH2D, PXK, ARHGAP23, DST, FEZF2, MGAT4B, SPINT2, SOS2, UMAD1, MAZ, FEM1B, PHC2, CEP85L, ZNF620, ABCD4, RASL11A, TICRR, RAD51AP1, STYX, HIF1A,
RPA2, AK7, AUTS2, ECI1, NUP93, PRMT9, MRPS7, PTPN2, PSMC1, UNC50, DNAJA3, AATF, MED27, VAMP1, LIMA1, CAMSAP1, GOT1L1, IRF7, FUT8, PGGHG, NSD2, CFAP54, CCNI, MACIR, NHSL2,
ZMAT3, LRP2, NOS1, ABCA5, GBGT1, DIABLO, ZSCAN31, FBLN2, ZNF784, ABHD12, RASAL3, ZNF394, ZNF638, DNAAF19, KCNN1, PLEKHH1, QRICH1, TMEM14B, LIAT1, STAT1, TPM3, SUPT5H, CDK13, CMC2, RGS5,
ASF1B, PLS1, DPH3, CHERP, DSN1, FABP1, VPS11, HAS1, CCR7, SESN1, DENND2B, EFHD1, GNL2, CDPF1, C2orf76, PRKN, CALCB, MYOD1, NKRF, SFT2D3, POLL, GALNT16, RNFT1, ATAD3B, TRIM35,
BCAT1, NEDD9, PIGB, SEC14L1, FAM13A, MVB12A, TSC22D1, ZNF433, RBIS, TDP1, GBX1, TNPO1, LYAR, IDH3A, AFMID, PRORP, DEF8, SIRT5, PARN, USP9X, KIF20A, H2BC15, DBP, MB, PRKCH,
RPL34, CCAR1, PDCD7, TRANK1, ZNF281, RASSF5, CEP170, RMI1, TMEM204, NSMCE4A, RARS2, POMGNT2, NDUFAF7, ISOC2, ZNF426, FNTA, CAST, BRI3, MLKL, TRNAU1AP, SMC2, APOL2, ZNF782, LHX4, ARID1B,
DDAH2, NCLN, TNFSF8, ANKS4B, TEC, STC2, MTHFD1, CHFR, RHBDD1, NPHP4, HOXA6, RAB35, ST6GAL1, RUVBL2, CDK17, RHEB, TMC2, CCDC102B, TTF2, STK4, C17orf100, RC3H1, ZNF169, LARGE1, REX1BD,
SLX9, GIT1, RBBP5, MAPKAPK3, REPIN1, PTPN7, MYLK3, PSD4, COL4A6, SPATA24, ERRFI1, CCNC, FAM216A, SPOCK3, C5orf58, POLG2, ACAA1, IL4I1, ADPGK, BNIP5, KDM5C, RBPJ, ULBP2, CITED4, BTG3,
SLFNL1, DDI2, NDUFS8, PDE3B, UBB, ERGIC3, EDRF1, LYSET, PFDN6, STARD6, RBM19, FMNL3, POLR3A, KCNIP2, CDKN2A, ABHD2, HMGCR, PMP22, AP1M1, NDUFA5, POLR1H, ATL1, H2AC25, RASGRP2, H4C1,
SERBP1, MX1, TMUB2, IGF2BP3, RPL14, NAT10, CCDC62, USP15, SLF1, MRPS18B, DYNLRB2, SPOCK1, LPXN, COPS4, GZMA, BBIP1, ZNF101, SKIC2, CTNNA1, PISD, MITD1, MRPL1, TMEM62, SGO2, TMCO6,
SCAI, CELF1, MIIP, ELF5, EYA3, PTPN18, MTRR, GTF3C3, MYT1L, MIPEP, BRSK1, DERL3, SMURF2, GDPGP1, ARMC7, ZNF184, GLRA3, HSCB, IMMT, ASGR1, FAM120C, ATG101, AGAP2, SWAP70, MYOF,
NRDC, LAS1L, CHRNB1, KRCC1, USP42, STIM1, CGAS, TMPRSS12, TTC4, TTLL3, ARHGEF10, USH1G, TAF10, ABTB2, FAM228B, COTL1, TRRAP, WARS1, TSC22D4, GTF3C2, CHSY1, NUDT6, POT1, HYAL2, TRIM4,
ACSL1, MYO1G, PIN4, ZNF724, FBXW7, RRAGC, WBP1L, SMC4, LITAF, CERT1, C19orf38, TMEM107, LTC4S, EFNA5, PACRG, KAT7, ADARB1, TIGD5, JMJD4, ATG3, FBXO6, PATL2, RPS29, NR1I2, SLFN11,
RALY, RPN1, MRPL17, DEDD, ICE2, GALK2, PLXDC1, SLFN5, ARMC2, NEK6, KRT7, KIZ, LAMTOR1, TRIM15, ARHGAP30, GCN1, LOXL2, YIPF5, MLF1, HFE, ARPIN-AP3S2, FAM43A, ATP10A, ARL4C, CTSA,
IL2RA, RNASE11, IPPK, ADGRG1, MINDY1, APBA3, NAF1, IQGAP2, TBC1D31, PFKFB2, RGS12, HJURP, ZNF765, RNF168, CHD2, UBXN11, CCDC28A-AS1, IL33R, SEMA5B, EGLN2, LLPH, ELMO2, DGKH, NDUFAF6, NLRP2,
ACAP2, SUMO3, AKR1D1, GSTM3, GPR84, ARHGAP4, NFYA, CRYZ, MAP3K20, ANKRD6, ASAH1, DLGAP4, ELOC, MLLT1, ADSL, ZNF19, SAMD10, GATA6, APAF1, BANF1, PGBD4, BCL2L14, CCNL1, METTL9, CXCR5,
KIAA1549, TXN, PLCG2, FBXL13, TMEM131, BLTP2, XRRA1, PYGB, SCYL3, TPRG1, ERVK3-1, PRKAG2, GTF2H3, SNX17, WLS, HSD17B3, SIRPG, ST3GAL5, RNF20, SMAGP, IL21R, MSRB1, RPS6KA2, ORMDL3, ENPP2,
TM9SF2, HES4, NFASC, TEKTL1, HNRNPLL, KDM8, ZNF793, CCDC57, DSCC1, NNT, CEP120, BCDIN3D, UNC119, MAP2K1, SNRPA, PDE7B, RTCA, TASOR2, RPS3A, ACOT13, AKR1E2, PTPN6, BANP, NMT1, ACIN1,
FDXR, GORASP2, DUSP7, KRTAP10-2, HOOK1, PLEKHB2, CINP, TACR3, ZNF385D, RBM28, KATNB1, NLRP1, SRRT, RNFT2, CAMTA1, MYL11, ZNF518A, LPIN3, REL, SH2B1, BRAF, TMEM186, NDUFB11, STK40, ZFP69B,
TINF2, MYRF, CAPNS1, ORC3, TSC1, ATAT1, IKBIP, WDR73, RPS8, RPS10, CREB3, MCPH1, LRRC45, C3AR1, GOPC, TRIM36, GET1, MBD1, MRPS28, KMT2C, NOP10, C1D, CARD14, CDC42SE2, PIGQ,
SIDT1, SEMA6D, CCDC82, CARHSP1, LGALS1, AKAP13, DPEP2, DNAJB1, JAKMIP1, DEK, ANTKMT, HSP90AB1, GGT5, NUTM1, PEF1, HMGB1, KSR1, TUT1, PECR, ABL1, AXL, TRIB3, SEZ6, PARG, GYG2,
ECE1, CHMP2B, ASPRV1, CLCF1, MDM4, POU2F2, SYP, CYBC1, GALNT7, DPF1, PKNOX2, PATE4, GSK3A, ZFC3H1, GLIPR1, IL15RA, TMOD3, H1-2, CLDN11, PDZRN3, GAREM1, SOX6, UGP2, SPRED2, SH2D3C,
NAPA, ASPSCR1, NPDC1, PLCL2, ASPDH, TSLIG3C, UCHL5, SP110, ATF5, ARSK, COQ4, ATXN7L3B, TXN2, HNRNPA3, NPY1R, TMEM243, USF3, TMEM91, CIC, TOMM40L, HNRNPA1, QNG1, DAB1, USP28, NPC2,
BECN1, ATP2B3, HNRNPDL, WASHC5, ANXA3, TACC1, PSMD13, RAB29, MECP2, NOX4, MRNIP, IFT74, SUGCT, SLC25A1, VDAC1, PHYH, ENOPH1, CERS5, HAUS8, MAK16, KDM1A, MARCHF7, ZNF823, MAP1LC3B2, EPG5,
RHOF, SAP30, LTB4R, CYCS, GOT2, HYI, HSD11B1, COA5, TPRA1, ACKR2, ARHGAP22, SAMM50, TAP2, PRKRA, PTRH2, ABCF1, CCDC171, KIAA0319L, AIFM1, CDC73, FMO1, HSPA1A, CEPT1, USP37, ELL,
ICOS, TPGS2, ARMC10, TIMM10, A2M, TMX4, TMC8, SF3B6, APOL6, CPSF7, PRMT5, LAX1, DDX25, TMCC1, PWWP2A, CARD9, SH3BP1, MRPL50, CRLF2, MRPS18C, DOCK8, BTN3A3, DMPK, ESRP2, LNPEP,
ETNK1, PFKFB3, SPIN2B, SLC38A1, SIGIRR, CASP4, SLC1A7, DLEC1, HSPA1B, HSPA4L, CHMP5, TUBA4A, CTDSPL2, SLC25A40, MCIDAS, XRN2, ARIH2, INTS2, ERP29, CDK19, SLC9A5, FMC1, PCLO, SPAST, PTGER4,
HSPA1L, EIF2AK2, UQCC1, NSMCE3, PPME1, DNAAF3, ENPP4, LMO7, STAG1, KCMF1, TMEM184C, SUGP1, SIL1, ANKRD29, IL12RB1, PDK2, RRAGD, RNASE13, RPL7L1, ERCC2, SNAPC2, ZAP70, THAP6, ZNF511, MISFA,
WAC, PCOLCE, EXTL2, SEC31B, FERRY3, SLC6A15, UVSSA, FBXO47, MT-ND6, VEZF1, SYTL4, SLC3A2, THG1L, MAP3K4, ISY1, NOLC1, TSEN15, STIL, MED8, NDRG1, FAM187A, GART, STRN3, SLC25A37, MFSD11,
ZNF569, NPAT, ID3, HFM1, SERINC4, NACA, KATNIP, PHB2, PES1, DNMT1, UBE2O, RBMS1, LIMD2, URB2, SAYSD1, SNCAIP, SLC6A6, GPR107, HYPK, FSAF1, ATP2B4, TRNT1, BLOC1S5, H2AC6, NAV2,
NAGK, PRKCI, CASKIN2, ZBP1, RPS6KB1, CD3D, INTS6, TIPE3, MAP4K5, TCEA2, REV3L, H6PD, TRAF3IP2, RAB27B, VPS16, CPNE1, TUFM, MBOAT7, SETDB2, ACACB, RASA1, ATE1, BDKRB2, LARP4, IL1R2,
LEF1, DZIP3, LRRC71, NUP188, WDR37, PWP1, C4orf33, HSD17B14, WHRN, EIF4G2, NLGN2, EVA1C, SLC30A6, FAM133B, INPP5D, GOSR2, AP5S1, PJVK, DNAJB6, SGK3, DOK2, TXLNA, CUL2, TENT4B, MRPL52,
SZT2, STXBP1, MICALL1, PTDSS1, UBE2L5, GALNT12, UBXN2A, ZNRF1, MAP3K1, TFB1M, DNAJB9, AAMP, MOB4, DDX23, B4GALT4, TMEM234, MGST3, SNAI2, ZNF414, ABCD2, HIC1, DDHD2, MYOM2, YPEL5, CHORDC1,
NCAPD3, HYOU1, CBX1, PLEC, SPON2, NDE1, GPR176, ERBIN, SLC16A14, ANAPC4, EBPL, SPRYD3, SUZ12, SNUPN, ARAP1, TEDC2, ATL2, MDFIC, PRMT2, AKAP11, POLR3B, HBS1L, DDX17, FER, SRPK1,
GPM6A, MORC2, CRTAP, SUB1, CNOT3, UST, SCNM1, CDX1, PNPLA2, RNF14, ISG15, GARNL3, FAM185A, SLC12A8, DPYSL2, IGFBP5, MGAT1, MRPS21, BRWD1, FAM120AOS, ATM, CBFA2T3, RNASEH2B, FAAH, ADAMTSL4,
TENT4A, USP11, MT-ND2, SENP5, NUBPL, INSIG1, SS18, CAMKV, DKC1, GLOD4, PIKFYVE, GNPDA1, NDUFAB1, COMMD2, CLCN3, GPCPD1, TCERG1, ORMDL1, ARHGEF7, PTPRQ, MT3, NFATC3, NDUFC1, MAP1LC3A, RNF8,
TADA3, DIXDC1, COL8A2, PHF8, AK4, ACBD3, VAMP8, SH2D2A, SHQ1, STYXL1, CD28, PAN2, SNTG2, HIGD2A, RPL19, GALT, HIF1AN, PABPC4, DCT, DNAJA1, GPR137C, ETV7, TLCD3B, RABGEF1, FBXL8,
C1QTNF1, JMJD1C, EVC, ISG20, ACOT7, ZEB1, EGR2, TNFSF4, ING3, MAP3K6, PDF, CROCC, INPP5K, DYNC2I1, PITPNC1, AMT, FOXN2, PSMB5, VAMP2, CCNG2, IFT20, NOL9, CDC40, QTRT2, EFNA3,
NAP1L4, SMARCA2, ZMYND15, ARHGAP26, TRMT1L, TLN2, WRAP73, MAP9, DUT, PRRC2A, FBN1, ZMAT4, PCBD1, ZBTB32, ATP6V1D, DGKZ, HNRNPUL2, HEATR5A, LCP2, NARS2, CABLES2, ELAPOR2, RPRD2, MTIF3, ST7,
PPCS, PPP1R16B, EIPR1, EFHC2, EML6, IGLV3-1, GTF2E1, BMP4, KIFC1, PIM2, TADA1, MFAP3L, SAMD3, VPS53, PON2, ZNF460, SGF29, CHD9, CYTIP, DAPP1, GTF2I, KIF23, LYPLAL1, PRICKLE4, NKX6-1,
SLC35B4, MED15, NDUFS3, HMGA1, ZNF570, DAW1, ZFR, RPS17, TRMT13, ADAMTS7, NES, MLH3, HLA-DMA, E2F3, TPGS1, OXNAD1, PRR11, SNTB2, SLC35E1, TBCD, NOP16, KDM4A, PHF3, MLXIPL, GPATCH2L,
LIG1, TMBIM6, NKIRAS1, CBX5, GSTO2, SLC38A2, TXNL1, MRPL28, PLPP5, UBTD1, ZNF146, FOXK2, EDF1, TRIP12, L3MBTL2, DNM2, RGS19, LETM1, ZNF512, CENPH, PGM2, LAPTM4A, QTGAL, NXT1, GNPNAT1,
RANGAP1, TECPR1, KIAA1217, ENTPD4, WDR1, SLC30A4, EML3, DMAC2, TMEM127, SPSB4, RAP2B, VWA8, ZNF575, ADGRG3, LRRC27, DYRK2, EIF2AK3, SREK1IP1, GPR21, PHOSPHO2, LAMTOR3, ABCD3, CCR4, RPN2, UBQLN1,
CAGE1, ZNF253, CMTM7, NUDT21, NEMP1, ZNF423, TLK1, LTV1, ZNF84, UTP11, SMIM30, ATP5MC3, SNX5, AHCTF1, MYBL1, ODAD4, PPP2R3B, KIAA1671, TBC1D10C, PRIM2, TMPRSS3, PANK1, ICA1L, FHL1, SNRK,
TNFAIP1, IL10, IFT57, PRR3, YIPF1, METTL26, ZNF585A, PRNP, ARHGAP33, CMA1, PRRC2C, CFAP99, NSUN6, RTN3, KLHL36, BTBD10, TMEM138, PIK3R5, TRPM2, KIF21A, YWHAH, TRIM25, ITFG2, NCOA3, ABCB8,
ZMYND8, RUFY4, RASSF7, CSTB, DVL2, ACVR2A, DUOX2, AMPD3, CKLF, LYRM1, MID1IP1, SBNO2, SLC26A11, SBK3, MLX, RIPK3, GLCCI1, SQSTM1, BBS4, TBPL1, ITGAV, PIGW, PLA2G15, ORAI1, AGPS,
TMSB15B, GAN, PRR5L, MPHOSPH10, CHD1L, EFCAB6, MYDGF, DDX60, PUS3, SRRM1, SLFN12, SLC35C1, FEM1A, AKAP9, PPHLN1, ATP6V0D1, PIK3R2, VDAC2, ZCCHC14, HILPDA, SLC22A14, CDC34, KNOP1, CDK6, AKR1A1,
TTC38, CCDC27, BIRC3, INTS8, GZF1, PKDCC, CNDP2, MBIP, GFM1, RAET1L, CEP112, AP2B1, CLPTM1, JADE1, DACT1, YTHDF1, STK24, XKR9, UBE2Z, CD38, NGRN, THAP7, CD109, PPP2R1A, PLD1,
GPATCH4, RBFOX1, SOCS2, ADTRP, TOP1MT, SENP8, HMSD, SEC61A2, ADD3, BCKDHB, UBE2D2, RNF125, MORN3, NFKBIB, KANSL1L, AKAP10, EMC2, VWDE, HGSNAT, TMEM79, SLC25A11, C2orf42, SLC8B1, IQCF1, SUPT16H,
SACS, CDCA3, XYLT1, THTPA, TRIM28, RCAN3, LATS1, ABAT, VSIG10, TSGA10, DPP8, CDK5RAP1, DCTN6, STOML1, NCDN, PPP1R14D, SWSAP1, DVL3, LMNB1, RIOK2, LRTOMT, C3orf86P, DCAF6, NDFIP2, BEX4,
MUS81, IMPA2, ZNHIT6, GIPC1, HDGFL2, FLI1, GIPR, HEATR5B, GET3, SBDS, TPM1, HERC3, HNRNPD, GDF15, FREM3, BPGM, GDF5, TMEM278, KHDRBS2, B3GALNT1, CLIP1, CPAMD8, FADS1, SEPTIN4, MERTK,
TRAJ7, MIDN, EFNB1, LPP, CKMT2, SORL1, EIF2S1, GLCE, LASP1, TKFC, AEBP2, PSTK, NAGLU, DNASE1L1, ZNF473, PRXL2C, IP6K1, TRIM26, AK3, ZNF571, HAT1, TMEM217, ZNF787, ANK3, SUV39H2,
BHLHE40, ETHE1, CX3CR1, NINJ2, KIAA0825, RIPOR2, PCDH19, SOD1, TLNRD1, NOD2, GRIA4, DGAT1, TSSK6, LRRC14, C1QTNF6, TDRKH, CARNMT1, MTTP, CIB1, FOXJ2, RBX1, KCNAB2, CDC14A, RTEL1-TNFRSF6B, CNTD1,
FLOT1, KLF16, TNRC18, RBM39, MRPL42, VAMP4, ERMP1, TFEB, RAP1GAP2, DDB2, TAOK2, TSPAN17, C11orf71, AP2A1, MYO1D, ZBED11, HNRNPUL1, CEP15, VIPR1, CNTRL, GCHFR, HOOK2, COX7C, CBFA2T2, RNF121,
PTK2B, SKA2, MAP7D2, GGNBP2, GNB2, SLC26A6, FYN, SMIM5, RRAGA, UXS1, CYB561, ETFA, ZMYM1, TMEM263, ARL13B, SMYD4, FBXW11, PALB2, SLC45A2, THBS3, ZNF442, TRAPPC12, SH2D3A, TMEM121, DXO

Transcription factor: STAT4 (signal transducer and activator of transcription 4)
